# DNA-binding transcription activator activity, RNA polymerase II-specific

Organism: Drosophila melanogaster
Source: Gene Ontology annotations
Aspect: molecular function
Evidence codes: IBA biological aspect of ancestor; IDA direct assay; IEA electronic annotation; IGI genetic interaction; IMP mutant phenotype; IPI physical interaction; ISS sequence or structural similarity; NAS non-traceable author statement; TAS traceable author statement

A DNA-binding transcription factor activity that activates or increases transcription of specific gene sets transcribed by RNA polymerase II.

Genes annotated directly (62):
- E2f1 (E2F transcription factor 1): enables, IDA PMID:12234932; IDA (has input lncRNA:CR43356; part of positive regulation of transcription by RNA polymerase II) PMID:39514671
- vvl (ventral veins lacking): enables, IDA PMID:17296495; IDA PMID:20457811; IEA
- CG15715 (uncharacterized protein): enables, IDA (has input wg; part of positive regulation of transcription by RNA polymerase II; occurs in FBbt:00007090) PMID:41298547; IEA
- Eip74EF (Ecdysone-induced protein 74EF): enables, IDA PMID:8557043; IEA
- gcm (glial cells missing): enables, IDA PMID:23276603; IDA PMID:28051179; IEA
- bs (blistered): contributes to, IPI with Mrtf PMID:15314239
- Mef2 (Myocyte enhancer factor 2): enables, IDA PMID:18160709; IMP PMID:25747460
- tgo (tango): enables, IDA PMID:16278294; IPI with sim PMID:9409674; IPI with trh PMID:9409674
- dsx (doublesex): enables, IDA PMID:8422987
- Rel (Relish): enables, IDA PMID:17296495; IDA PMID:19497884; IDA PMID:25180232; IDA (has input DptA; part of peptidoglycan recognition protein signaling pathway; has input lncRNA:CR33942; part of peptidoglycan recognition protein signaling pathway; has input AttA) PMID:35720331; 4 more
- Hand (hand): enables, IDA PMID:16467358
- zld (zelda): enables, TAS (has input EcR) PMID:41411219; IBA
- EcR (Ecdysone receptor): contributes to, IPI with usp PMID:8524239 | enables, IDA PMID:1913820
- Sry-delta (Serendipity delta): enables, IDA PMID:9858707
- sim (single-minded): contributes to, IPI with tgo PMID:9409674
- Med (Medea): enables, IDA (part of BMP signaling pathway) PMID:20010841; IDA PMID:36029115
- Myb (Myb oncogene-like): enables, IDA (has input CycB; part of positive regulation of transcription by RNA polymerase II) PMID:11847115
- achi (achintya): enables, IDA PMID:14645536
- Mrtf (Myocardin-related transcription factor): contributes to, IPI with bs PMID:15314239
- sima (similar): enables, IDA PMID:16278294
- gcm2 (gcm2): enables, IEA
- Su(H) (Suppressor of Hairless): enables, IDA PMID:11390662; IMP PMID:16763555; IDA PMID:7590238; IEA
- ftz (fushi tarazu): enables, IDA PMID:10381570
- kay (kayak): enables, IDA PMID:16391236; IDA (has input CycB) PMID:16966382
- pnt (pointed): enables, IDA (has input stg) PMID:12447387; IDA PMID:12702656; IDA (part of epidermal growth factor receptor signaling pathway) PMID:12874129; IDA PMID:15511639; 2 more
- Camta (Calmodulin-binding transcription activator): enables, IDA (has input Fbxl4) PMID:11925432; IMP (has input Fbxl4; occurs in nucleus) PMID:17110341; IDA PMID:17537720
- srp (serpent): enables, IDA (has input crq) PMID:34860835; IDA PMID:8187633
- cnc (cap-n-collar): enables, IMP (has input ref(2)P) PMID:25931115
- repo (reversed polarity): enables, IDA PMID:12702656
- CG17801 (uncharacterized protein): enables, IDA (has input aub; part of positive regulation of transcription by RNA polymerase II; has input AGO3; part of positive regulation of transcription by RNA polymerase II) PMID:39772737
- Pdp1 (PAR-domain protein 1): enables, IDA PMID:12581523
- ci (cubitus interruptus): enables, IGI with nej PMID:10669739; IMP PMID:20403347
- Stat92E (Signal-transducer and activator of transcription protein at 92E): enables, IDA PMID:10764759; IGI with hop (part of cell surface receptor signaling pathway via JAK-STAT; has input Phf7; part of male germ-line sex determination) PMID:35385723; IMP PMID:37683644
- oc (ocelliless): enables, IDA PMID:20732315
- usp (ultraspiracle): contributes to, IPI with EcR PMID:8524239
- da (daughterless): contributes to, IPI with sc PMID:7567454 | enables, IDA PMID:8078474
- SREBP (Sterol regulatory element binding protein): enables, IDA PMID:9632664
- onecut (onecut): enables, IDA PMID:11025207
- nub (nubbin): enables, IDA PMID:17296495; IEA
- sens (senseless): contributes to, IDA PMID:20732315
- Pph13 (PvuII-PstI homology 13): enables, IDA PMID:12900454; IDA PMID:20667913
- opa (odd paired): enables, IMP PMID:20403347
- Adf1 (Adh transcription factor 1): enables, IDA PMID:3159479
- Atf-2 (Activating transcription factor-2): enables, IDA PMID:15788564; IDA PMID:17314398
- ftz-f1 (ftz transcription factor 1): enables, IDA PMID:8164672
- foxo (forkhead box, sub-group O): enables, IDA PMID:12893776; IDA PMID:18177722; IDA PMID:18234213; IMP PMID:20888228; 2 more
- vis (vismay): enables, IDA PMID:14645536
- Mad (Mothers against dpp): enables, IDA (part of BMP signaling pathway; has input Ubx) PMID:11306550; IDA (part of BMP signaling pathway) PMID:20010841; IDA PMID:36029115
- Mitf (mitf): enables, IDA PMID:38776620
- pan (pangolin): enables, IDA PMID:11076769; IDA (part of canonical Wnt signaling pathway; occurs in nucleus) PMID:15043810; IEA
- Nf-YB (Nuclear factor Y-box B): enables, IEA
- trh (trachealess): contributes to, IPI with tgo PMID:9409674
- CG18081 (uncharacterized protein): enables, IDA (has input wg; part of positive regulation of transcription by RNA polymerase II; occurs in FBbt:00007090) PMID:41298547; IEA
- sc (scute): contributes to, IPI with da PMID:7567454 | enables, IDA PMID:28428611
- Clamp (Chromatin-linked adaptor for MSL proteins): enables, IMP PMID:28838946
- dl (dorsal): enables, IDA PMID:1648449; IDA (has input Bre1; part of Toll signaling pathway) PMID:36516751; IEA
- pdm2 (POU domain protein 2): enables, IDA PMID:17296495; IEA
- Trl (Trithorax-like): enables, IMP PMID:28838946
- CG4374 (uncharacterized protein): enables, ISS; IBA
- apt (apontic): enables, IDA PMID:28963499
- Cf2 (Chorion factor 2): enables, IDA PMID:18160709
- Dif (Dorsal-related immunity factor): enables, IDA PMID:17296495; IDA PMID:8242747; IEA

Genes annotated directly: enables, IBA (33):
CG10348, CG10431, CG11247, CG12071, CG14667, CG1602, CG1647, CG1663, CG17328, CG17385, CG17806, CG31365, CG32767, CG7101, CG8089, crc, D, erm, exd, gem, grh, ham, hth, ich, pad,
peb, Sox14, Sox15, Sox21a, Sox21b, SoxN, TfAP-2, ZIPIC

Genes annotated directly: enables, ISS (11):
CG10462, CG12769, CG14710, CG15269, CG2129, CG6689, dmrt11E, dmrt93B, dmrt99B, Hinfp, Paris

Complexes and other annotated entities (3):
- Testis-specific meiotic arrest complex: enables, NAS PMID:17403774
- Myb-MuvB transcriptional activation complex: enables, NAS PMID:28522430
- CSL-Notch-Mastermind transcriptional activation complex: enables, NAS PMID:21737682

Identifier: GO:0001228
Synonyms: RNA polymerase II transcription regulatory region sequence-specific DNA binding transcription factor activity involved in positive regulation of transcription; transcriptional activator activity, RNA polymerase II transcription regulatory region sequence-specific DNA binding
Parent terms: is a DNA-binding transcription factor activity, RNA polymerase II-specific; is a DNA-binding transcription activator activity
